hsa-miR-221-3p (part 1 of 3)
Homo sapiens, DIANA-TarBase v9

Targets supported by AGO-IP (1):
- RFESD (Rieske Fe-S domain containing)

Targets supported by AGO-IP, CLASH, HITS-CLIP, PAR-CLIP, qCLASH (1):
- MIDN (midnolin)

Targets supported by AGO-IP, Chimeric fragments, Luciferase Reporter Assay, PAR-CLIP (1):
- CDKN1B (cyclin dependent kinase inhibitor 1B)

Targets supported by AGO-IP, HITS-CLIP (4):
ISCA1 MLLT6 PKIA UBE2N

Targets supported by AGO-IP, HITS-CLIP, PAR-CLIP (2):
- FRAT2 (FRAT regulator of Wnt signaling pathway 2)
- NDUFA1 (NADH:ubiquinone oxidoreductase subunit A1)

Targets supported by AGO-IP, PAR-CLIP (1):
- CHST3 (carbohydrate sulfotransferase 3)

Targets supported by CLASH (4):
FARSA, SGTA, TIAM1, UBC

Targets supported by CLASH, Chimeric fragments, HITS-CLIP, PAR-CLIP, qCLASH (2):
BCL2L11, DDIT4

Targets supported by CLASH, HITS-CLIP (3):
- PEG10 (paternally expressed 10)
- RHOA (ras homolog family member A)
- YWHAE (tyrosine 3-monooxygenase/tryptophan 5-monooxygenase activation protein epsilon)

Targets supported by CLASH, HITS-CLIP, PAR-CLIP (3):
- SRRM2 (serine/arginine repetitive matrix 2)
- PSMB5 (proteasome 20S subunit beta 5)
- LRP6 (LDL receptor related protein 6)

Targets supported by CLASH, HITS-CLIP, PAR-CLIP, qCLASH (3):
ACIN1, EFNA1, HYOU1

Targets supported by CLASH, HITS-CLIP, qCLASH (2):
MYO1C ZNF281

Targets supported by CLASH, PAR-CLIP (1):
- NUCLEOLIN (nucleolin multifunctional protein)

Targets supported by CLASH, qCLASH (2):
FAM107B, RPS24

Targets supported by Chimeric fragments (18):
- ATPAF1 (ATP synthase mitochondrial F1 complex assembly factor 1)
- CASP3 (caspase 3)
- FAU (FAU ubiquitin like and ribosomal protein S30 fusion)
- GCH1 (GTP cyclohydrolase 1)
- HOXA3 (homeobox A3)
- KIAA1191 (KIAA1191)
- MCOLN3 (mucolipin TRP cation channel 3)
- MED31 (mediator complex subunit 31)
- MPZL2 (myelin protein zero like 2)
- NOP10 (NOP10 ribonucleoprotein)
- ORC2 (origin recognition complex subunit 2)
- RNF6 (ring finger protein 6)
- SYDE2 (synapse defective Rho GTPase homolog 2)
- TGIF2 (TGFB induced factor homeobox 2)
- TIMM23 (translocase of inner mitochondrial membrane 23)
- TRMO (tRNA methyltransferase O)
- YRDC (yrdC N6-threonylcarbamoyltransferase domain containing)
- ZNF227 (zinc finger protein 227)

Targets supported by Chimeric fragments, HITS-CLIP (17):
ARGLU1, ATG14, ATL2, FNIP1, ITPRID2, KCMF1, KLF9, NR2F2, PRC1, SLU7, SOCS4, STT3A, TMEM167B, USP28, YIPF5, ZFAND5, ZFHX3

Targets supported by Chimeric fragments, HITS-CLIP, Luciferase Reporter Assay, Western Blot, qPCR (1):
- ZEB2 (zinc finger E-box binding homeobox 2)

Targets supported by Chimeric fragments, HITS-CLIP, PAR-CLIP (24):
SEC24C, TWNK, RAB23, LIMS1, RNF4, FAM199X, CTNNB1, SLC25A36, SOX4, ANKRD52, PHACTR4, ZNF652, USP37, BMPR2, DDX3X, ZNF644, YTHDF1, CDC7, SHLD2, RFX7, CLIC4, HIPK3, HNRNPA0, SLC16A1

Targets supported by Chimeric fragments, HITS-CLIP, PAR-CLIP, qCLASH (9):
HMGB2, ABL2, ARL6IP1, UGCG, TET3, ARRDC3, RCHY1, NUCKS1, TSC22D2

Targets supported by Chimeric fragments, HITS-CLIP, qCLASH (2):
NFE2L1, TM9SF3

Targets supported by Chimeric fragments, PAR-CLIP (4):
CMPK1, KPNA2, RPL23, SFPQ

Targets supported by Chimeric fragments, PAR-CLIP, qCLASH (1):
SESN2

Targets supported by Chimeric fragments, qCLASH (3):
NFIB, GYS1, SYNJ2BP

Targets supported by HITS-CLIP (4614):
TRAF3IP2, ZBTB44, EIF2S1, PIBF1, KCTD12, ADCY9, PCDHGA12, EXOC2, KPNB1, C17orf58, DESI1, VWA8, YY1AP1, ANKRD9, MLXIP, PGK1, BOLA2-SMG1P6, CAVIN4, INKA1, ACAT1, PSPC1, FOXJ2, ZNF736, GMEB1, RAB9A,
CCDC28A, ZNF716, AMOTL1, PHACTR2, ENPP5, TLK2, RCOR1, PTPRM, BAMBI, CDC40, PLA2G12B, ARID1B, PSME3IP1, SPEF2, C21orf91, ARMCX2, PAN3, MRPS23, KIAA1549L, SLC71A2, PRKRA, RAP1A, NAA80, ZNF438, ATRN,
GATA6, GREB1, SLC18B1, ATP6V1C1, STX2, MTARC1, APOL6, SLC17A7, ANKRD13C, PPP6R1, LRRC4B, ZIM2, LIN54, SMIM13, NUP58, IKZF4, HLF, C1orf198, CAP2, THOC7, NRIP1, LIN7C, HNRNPM, KCNA1, ORC3,
LRRD1, RPL10A, CNOT6, ARFRP1, SYP, PABIR1, XKR8, TMSB15A, KIAA0319, WDR43, ITSN1, ZNF8, SLITRK1, SHARPIN, BIRC2, ASB7, NHSL2, MBTPS2, ST6GALNAC5, CCDC117, L1CAM, MAP3K3, LRP4, ENSG00000283765, TNFSF18,
SPIN4, NCKIPSD, SUPT6H, MRGBP, METTL1, APLP1, MCM3AP, PITPNC1, VEPH1, ACO1, MATR3, FBXO30, ZNF280B, PHF3, ZNRF1, WWC2, TECPR2, GPAT4, MRPS14, SULF2, NELL2, EWSR1, IP6K2, TXNDC9, GPD1L,
MFHAS1, ARMCX5, KCNG3, ZNF286A, PKD2, RAPGEF6, UGGT1, CRPPA, ENSG00000284946, DYNLT2B, TES, ZMYM2, NAPEPLD, KCNQ3, BRINP3, MTURN, OLFM1, DEF6, PLA2G12A, NCAPD2, BOLA2, VWDE, ITGA8, SWAP70, C8orf58,
PLXNA1, ENSG00000284773, MBTD1, RRAGB, ARK2N, DIS3, YIF1A, FBXO42, KCNJ8, TLCD5, SERPINB1, MATN3, TMEM132D, KAT2B, ZNF277, E2F5, MIGA1, SMIM17, CTNNAL1, RAB30, PDGFD, GFRA1, MEX3B, LMNB1, RNF7,
MPHOSPH9, STAU2, CHMP3, CDC42BPB, SYT12, OTUD6B, DNAJC14, ZSWIM6, MTMR8, TMEM209, COG1, SF3B4, CPA4, USP25, CKAP2, TOM1, NEMF, ABCG2, PFKFB3, AIMP1, DDRGK1, SYAP1, EDN3, CCP110, PSD3,
CTDSP2, FGFR1OP2, TTC13, ENSG00000288550, UBA6, PRKCA, LUC7L3, CEP68, ECD, LYST, SLIT1, CDYL, DDX60L, MEGF8, VPS39, TPM4, JAK1, HGSNAT, PHYHIPL, SRP19, EPHX1, MAB21L1, PIAS2, EGR3, VPS16,
HSPA4L, TTLL7, MSGN1, ZNF641, MYO1D, TSR2, CCDC170, GABPB1, DCAF16, ARMC7, ELF2, UBXN10, KYAT1, GPN1, CGGBP1, CISD2, ANK1, GPRIN3, CCDC92, DOK5, ARL15, CCDC66, PDK3, HEATR3, BABAM1,
CSNK2A3, SRPRA, ADHFE1, ZBTB4, SMAD1, NIN, TMEM67, SPATA13, NCR3LG1, LDHA, MARCKS, RASGRP1, STAMBPL1, DSEL, GALNT9, NECTIN4, COL7A1, WDR7, RALGDS, PRKD2, ABCE1, UBE2E1, ABCC5, VIM, SMPD1,
DOC2B, PMM2, ASB5, PLXNA4, PPM1L, RPS6KB1, MCTS1, IFRD1, SCAMP1, NR3C2, SIVA1, H2AC8, VAMP1, NEFM, PCDHGB5, GPD2, MTA3, EIF4E3, RASGRF1, FEZ1, SGSM3, RABGEF1, FMNL2, ZRANB2, SMCR8,
TMEM219, GLCE, PDE4B, PHLDB2, RGPD5, B4GALNT1, EXOC3, SELENOP, ZNF704, NUP188, ATIC, ADGRL3, FBXW5, WNK3, TNC, RAB21, RAB5A, RPS15, UBA5, TDG, ARPC4, CNTNAP5, VTA1, PRKCI, SSRP1,
PTPRE, PPDPF, EMP2, ZXDA, SRR, ENSG00000257390, NINL, PRKAG2, ING3, MSANTD4, ROBO2, PLXNA3, SLC35D4, PGM3, KCNC2, CNTNAP2, ATAD2B, RGS6, TRPC4AP, CFH, RNF208, APIP, ZNF844, PTPDC1, TNFRSF10B,
IL17RC, MAP4K4, FYCO1, RGPD6, ECT2, ENSG00000283228, RFTN2, MRPL10, TEC, C5orf22, HOXC10, EXOC1, HERPUD2, RNF146, GINS2, ADGRF5, EMC2, AHRR, PDCD6, POMK, ZPLD1, FSD1L, ZNF724, CTPS2, NUBPL,
KLHDC8B, PIK3R3, RMDN3, UBE2E2, NUDT15, MCF2L2, DDIT4L, MEF2C, LEPROT, ZNF107, ZNF354A, NCOA1, KGD4, TRIM46, NCKAP1, ENSG00000285837, BUB3, COLGALT2, ZFC3H1, PANX1, FIP1L1, MPHOSPH10, ATP6V0A2, CAPZB, RC3H1,
ARSJ, CABYR, ATP1A2, PLAG1, ENSG00000269755, MDFIC, MEDAG, MGAT5, ATP5PO, DNAJA1, ADCY2, WAPL, CPNE3, TRIQK, PSMA7, ZNF860, NSFL1C, TAF1B, KDM4A, CEP85, NETO1, UTP6, CCT7, UNC45B, GTF2H1,
PLXNC1, UCHL5, DVL2, ERLIN1, CCDC59, CATSPERT, HHIP, HIF1AN, ZYG11B, LIN7A, ZNF385B, PDF, PCCA, ENSG00000281938, IK, AKAP1, ORMDL1, SPPL2A, SPARC, ENSG00000273217, COP1, MRPS10, ARIH2, TLL1, ENSG00000283580,
NEK7, ZNF836, TAF10, GOLM1, PLK3, ETFA, UBE2J2, ATP7A, NFX1, ALG13, TMEM250, FOXQ1, NBEA, ATXN7L1, CTPS1, ZFY, ACAD11, CDH12, SFR1, UNC5D, HACD3, OSER1, NSMCE4A, RBSN, ASB3,
MRPL23, GAPVD1, DGKZ, SEC23IP, MYT1L, TMEM129, CSRNP3, EPB41, SCO1, PLA2G4A, SLC4A8, TLR4, ADISSP, MMS19, RNPS1, SHISA6, WASHC4, LRRC41, ACER2, EIF3J, AAMP, HIVEP3, UQCRQ, TRAPPC14, PRMT2IP,
VXN, ENSG00000269307, ZNF43, NEK10, ENSG00000285404, WRAP53, GRIA3, AKR1B1, FDX1, POGLUT3, COL6A2, PGRMC2, GLUL, CYTH3, S100B, COX6C, PCDH9, DOP1A, RIMBP2, DENND2B, DPM1, NOVA1, SOCS5, CEP126, CCNE2,
FLVCR1, CASD1, PABIR2, RNF24, MRPS5, PTK2, ATP5PF, GTPBP4, FUNDC1, SCHIP1, MBD5, DHX9, TRIP11, PPIP5K2, PGAM2, FMN2, TFDP1, ITIH5, HGF, USP47, TCEA3, ERLIN2, CD38, PCMTD1, HDGFL3,
DYNC2I1, CLMN, ENSG00000283761, PDE3A, ST7L, L3MBTL3, ANKIB1, BMERB1, PRR3, CCNJ, HMGCS1, DSCC1, CACNA2D1, GPR12, MAP1LC3B, THOC2, NDUFS4, TUT7, CSF3, KLC1, ZNF502, RASGRF2, STX3, TMX3, REPS2,
CELF2, ANKRD42, CTSL, ZNF619, SLC71A1, RGS4, DPF2, CPNE6, IL6, CTNNA2, NUP54, ENSG00000283782, UPRT, ASCL1, GOLGA5, FAM8A1, ANKS1B, RSPO2, ZNF285, MTRF1L, GSC, MAP3K11, IDI1, CYRIA, KDM7A,
FXN, ESPL1, TMEM263, IL1A, ASAP2, SLC9A8, IRX5, MDN1, SCML1, AP3S1, ZNF546, NRM, HRH2, FUT9, ABCB7, GALNT7, HTD2, ZBTB47, MTHFD1, MTIF2, INSIG1, GPR137C, C1S, PGAP4, ITPR2,
INPP5A, CD151, PYROXD1, LAPTM4A, TXNIP, PPP1R15A, USP45, VSIR, CDON, ENSG00000269693, ZCCHC17, SMC6, UBE3A, ATP8B2, SLC25A22, TBC1D9, SIRT3, NLK, ADAMTS6, GAS2L3, PCDHA6, GLMN, DNAJB14, ZNF365, THOP1,
EMC4, PHF6, ZNF487, ENSG00000254536, PCYT2, GUCY1A1, FBXO34, COL5A2, CTNNBL1, NPEPPS, RGS7BP, MYL12A, SRSF7, CHTOP, HDAC6, SMIM19, NOTCH1, FANCM, BTF3L4, GNPTAB, GSK3B, RPS6KC1, ARHGEF3, RCSD1, CCNG1,
PLEKHA6, CMTM6, POLK, PIGF, SLIT2, REEP3, PREX2, CALB2, POLDIP2, PCDHA5, AHSG, PPP2R3A, PDRG1, PARP12, CTIF, WBP4, VPS50, USP12, ZNF25, PTPN11, AQR, PSEN1, DUSP16, LRRC57, SRP54,
PODXL2, ZNF182, CCNI, SRPRB, DENND1B, FOXK2, RNF144B, RACGAP1, DPH2, HBEGF, NEB, ANKRD17, TENM4, SNW1, IGF1, VKORC1, ZNF445, ENSG00000285082, GAD2, NR4A3, SLITRK2, DDX18, UBE2G1, ZNF221, TASOR2,
MAN1A1, PRKX, FAM162A, ABCD3, GABRB1, MAST4, RAD51, NPAS2, CAMK4, H4C16, PCBP2, CSF1, MCU, ZC3H11C, ZNF722, TMEM69, ZNF624, MRTFB, TRIM9, LRCH3, EIF5B, NECAP1, ZDHHC17, RAB1A, DIAPH1,
ELOVL7, ZNF329, EIF4A2, PHF12, PJA2, ELAPOR1, TPMT, PARVA, MBOAT2, NOP14, B3GALT1, EFHC2, MINDY2, TMEM132B, HRC, UNC5A, PTX3, ZNF66, AGL, FASTKD1, TXNDC5, CYP4F11, IDH2, HS3ST3B1, GOPC,
C1orf115, SYT16, TBKBP1, CPNE8, KYNU, TTLL4, HEATR6, PCDHGC3, LONP2, ADAM28, NT5DC1, UBE2Q2, MLLT3, DCC, NKAP, ACTA2, SMURF2, NAPA, LIG4, RCAN3, ATP11C, LDHB, PODNL1, FRY, SSX2IP,
AGPAT5, POLR3C, STIM2, SKIDA1, IPO11, IL16, B4GALT3, TOMM20, HILPDA, PTK2B, UQCRB, GIMAP1-GIMAP5, YY2, APPL1, PLPP5, ELOB, SLC35C1, ARID5B, CRYBG3, FAM133A, SLC6A1, ZSCAN21, MYLK4, VPS35L, CNTN1,
AP4M1, ZNF700, USP36, SUZ12, SART1, MYOM1, MTF2, CHEK1, GABRB2, GPRASP3, RUBCNL, OXCT1, PROM2, BCL7B, MACO1, LYRM4, ARIH1, FAM91A1, PPP1R7, PDS5B, USP53, UBE2L3, ARHGAP11A-SCG5, BIVM-ERCC5, NUFIP1,
PIP4K2C, PRRC2B, SENP2, CHST12, CD47, AFG3L2, COL4A1, NTM, SLC1A3, ZNF571, LIPA, GPATCH3, SGIP1, LRPPRC, DCTN4, PPTC7, PACSIN2, DNAL1, LATS2, AMBRA1, TMEM176A, RER1, REEP1, RTF1, MAP3K20,
ATP6V1G2-DDX39B, AGGF1, GPR68, PFKP, AFF3, AHI1, ITGA1, HEXIM1, SPTAN1, ACVR1, WDFY3, GNS, EEF1B2, STC1, CYP4V2, SHH, EBF3, SPTBN1, HUS1, ENSG00000285547, GSAP, KIF16B, CDKL2, NYAP2, TGFB3,
KDM5C, RCC1L, NALCN, CYP4X1, EMC6, AK4, METTL18, TMTC1, SYNDIG1, DNAJC2, IGFBP5, NAXD, SFT2D1, PPP2CB, WDR44, RPL17-C18orf32, EHD1, NT5C3A, ZNF251, CPNE1, ATP5PB, ZNF622, BCL9, GMCL1, ASB6,
CDH4, TBX2, RIOK1, DOCK8, H2AC12, CCDC47, ACKR3, ENSG00000258529, ZBTB16, S100PBP, ENSG00000289503, THUMPD2, ARFGAP2, NTRK3, BTD, PRSS12, PPARD, MAP4K3, GFER, MYBPC3, NSMCE3, RBM12B, B4GALT4, URI1, ENAH,
ENSG00000254692, UBXN2B, ZNF816, MMGT1, C5orf34, MFN2, TRIB2, ZNF561, RNF123, CACNB1, AAGAB, FAM169A, MOV10, MAST3, KLF12, CSNK1A1L, ELP3, TNFRSF1A, LAMB2, FEN1, OPA1, ZC3H11A, PDE1B, VEGFA, ZKSCAN8,
PEX7, CARNMT1, ZFX, PRDX1, NR2C1, PHAF1, LDLRAD3, ARL2BP, KNL1, PCDHGB3, EGLN1, ZBTB33, PARD3B, CUL3, ADAMTS1, USP2, NAP1L1, SPIDR, ZNF808, RNASEH1, SEMA4G, RCBTB1, TIMP2, COL5A1, PDIA3,
ZNF891, URGCP-MRPS24, G6PD, CAPS2, INSR, OBSCN, FYB1, RAP1B, UGGT2, CA8, LOC128706666, ALKAL2, CDH10, PCDHGA9, COL4A5, CENPI, FZR1, CTTNBP2NL, STX1B, DOCK9, AMER2, CRIPT, SLC44A1, ENSG00000289697, SERINC1,
CRISPLD1, PIGK, PSMD13, C15orf40, NAIF1, TACR1, MAGT1, TOMM6, TLE4, OPTN, SYNM, UBR3, ENSG00000258465, CLSTN3, IVNS1ABP, GABARAPL2, FBXL16, ARHGAP26, SPPL3, SETMAR, PCDHGA7, ZNF253, SALL1, ENC1, LRRC42,
SHC3, FAT4, TBC1D31, SLC36A4, TTC8, CMBL, EIF1AY, PSMD1, TBC1D8B, ADRB1, MAPT, KCNN2, TRHDE, CDK9, GAP43, STIM1, ANTXR2, PDPR, GALNT15, FANCD2, CSTPP1, SLC39A1, RP2, PAK6, CEP20,
MOSPD2, SCRN3, EIF1AX, SLCO3A1, CCPG1, RBM38, PCDHGA10, CD276, RCOR3, SNRPE, NSD3, BCKDK, ZNF175, IGDCC3, ACTR6, TNKS, PMS1, CCDC184, NRP1, KLHL11, NECAB1, SLC35F1, STEAP3, NOL6, TBP,
PRMT9, FN1, GRIN2A, DUSP19, RAB3GAP2, RASA1, NXPE3, SNN, SHANK2, CD81, RNF26, OSGIN2, EEA1, WDFY2, CEP295, STX7, C1orf50, YIPF4, SALL4, PGBD4, CPS1, AKR7A2, ZNF132, MICAL2, NEUROG2,
ENSG00000257767, PEX5, ADA2, HMOX2, MAP3K7, XKR6, MEGF10, ANKRD13D, ISLR, SOX10, ADGRL2, SPIRE1, CEBPG, MRPL14, PDCD4, SESN3, CDH8, SH3BGRL2, SIX4, AAK1, RGPD1, ALDH5A1, GUCY1A2, SNRPB2, WDFY1,
ATP2B1, PDXDC1, SLC4A4, NPR1, EPHX4, ZFAT, POLDIP3, EXOC7, ADAMTS19, ENSG00000285238, SMAP1, MT3, OLA1, GPM6B, POLR1A, DIRAS2, SPTBN4, ABI3BP, SAMM50, ZNF337, PTGR3, SLC30A7, PIK3CA, VHL, ZBTB22,
DNAJC16, AMPD2, ZFHX4, FBXW2, EFCAB14, TSPAN7, DTNB, PALM2AKAP2, GJB1, RPS6KA2, RSPH3, MTNAP1, BRD4, AP1AR, RHBDL3, ASPA, CITED1, ENSG00000271741, MFAP3L, SH3PXD2A, BACH2, ADGRA2, GPBP1, AZI2, POLQ,
MRPL46, PTDSS2, SYPL1, HOMER1, TRNT1, ADD2, DSG1, PPP2R5C, PHC2, MCUR1, ACAD10, GJB2, AP4B1, ZNF595, RGL2, EPN2, DHDDS, SAYSD1, MAPK7, EIF3K, IDS, POM121C, PTP4A1, ZNF623, DAXX,
ITPRIPL2, RAB40B, HNRNPC, ENSG00000273154, CACNA2D3, TMEM168, CARF, TAF6, ZNF587B, PEA15, APBA2, BAG4, MICU3, HP1BP3, LNPK, LOC128031836, NBAS, CEP97, IRF9, RSPRY1, HAS2, DCUN1D4, MTMR4, NIBAN1, PAM,
SYT1, NEFH, PCMT1, NR6A1, AKT3, NASP, PAIP2B, FSTL4, MSX2, ARL4D, ZNF267, DNAJB5, ATP9A, LYRM9, SMOC2, TAF13, DDR2, MBNL2, PLCE1, ACVR1C, PSMD5, ARHGEF7, C8orf44-SGK3, PAICS, LSM11,
KIDINS220, EIF2AK3, UNC45A, DCTN3, TMEFF1, SYNJ1, USP51, THSD1, KCNJ12, GABPB2, RANBP6, CSNK2A2, AXIN2, MAP3K9, P3H1, TMT1A, DPAGT1, UBASH3B, ZC3H6, PCDHB6, SSBP2, ZNF687, DPYSL5, AFP, RPS3,
TBC1D4, DPYSL3, STAT4, TRUB1, FYN, CBR1, BBS12, ENSG00000260836, SCN9A, PSMD10, NGLY1, TYW5, FAM219B, ZNF106, ENSG00000257921, USP38, PFN2, SNX13, ENSG00000289517, SAFB, COX20, KCNQ5, DAPK1, SIMC1, ZNF845,
RNF13, RPRD1A, IKZF2, SLC24A3, RSL1D1, VDAC3, CAB39L, UBR2, GPRC5B, PDCD11, DCTD, GNB1, ZNHIT6, HAUS4, FOXP1, CC2D1B, DNAJB6, LMO3, AGO3, NCDN, OSTF1, GATAD1, DNAAF9, CPSF2, PCF11,
ZNF454, FECH, ENSG00000286132, MYCBP2, C6orf62, WDR48, DDAH1, ATP2B3, ATP8A2, API5, ATRNL1, CCDC127, ASNS, INPP4A, SNX30, ENO2, RIT2, WDR11, SENP5, ZNF816-ZNF321P, ENSG00000285839, MAD2L1, INA, SDR42E1, CDK17,
PRPF40A, STK26, BUB1, TMEM9B, BARD1, TMEM170A, SGK1, TIMM17A, RAB34, UBTD2, CILK1, PEX5L, DCAKD, EPB41L3, FGF12, ANK3, SUCO, THBS2, ENSG00000285218, ENSG00000288695, C6orf120, SLC6A7, NRXN1, GNB2, SLC35B1,
PRR15, CRYM, SLF2, RAB5C, ADGRV1, GIGYF1, ARPC2, PFKM, KLHL7, PPP4R2, HS6ST3, PPA2, ABCC9, PPWD1, ATP6V1B2, DISC1, ZNF185, UBN1, CACNA1B, BTRC, FOXRED2, ABRACL, HSPA12A, ZNF710, ZMYM3,
GABPA, GMPR2, COX11, ELAVL1, FOXO3B, TADA1, BTN3A2, AASDHPPT, NOP53, C14orf132, XYLT2, TIPARP, BLACAT1, RRP12, FBXO43, ZNF138, ZBTB7C, GABRD, KLHL15, DPY19L3, UBA2, ZDBF2, BICD1, B3GNT2, ADAMTSL2,
HARBI1, SERGEF, ZMYM4, TUT4, NAALAD2, NAP1L5, RTCA, EPS8, OAT, FBXO33, DYNC2H1, PRDM10, TINAGL1, ATP1A1, MTRES1, PHLPP1, NDST3, SEMA4F, SPRYD4, KLF11, NOP16, UNC5C, EEF2K, KIAA0930, TEF,
OSBP2, RPUSD4, WIPF3, MCF2, GCNT4, DHX35, PTPMT1, TADA3, TM2D2, ZNF14, DHX32, ZNF709, TANGO6, HOXA5, USP20, MOB4, ELP4, BBS7, GEMIN7, LRRTM2, GMCL2, NCK1, MAP3K8, IFNAR1, PAXBP1,
RNF141, COL6A3, FAT3, ENTPD7, PDCD6-AHRR, DTD2, KIAA0408, MYRF, NPHP3, ZZEF1, FGD1, RYR2, KIF13A, ARMC8, FGGY, ERC2, USP21, YWHAH, PLEKHB1, PSMA2, GPNMB, GDE1, HS6ST2, SPRY2, DISP2,
SPTBN2, RIDA, HHATL, SYNRG, SLC38A9, CNTNAP1, FAM171B, DYNC1I1, RCL1, MLH3, MED28, SPATA20, NMT1, FCRLB, ARFGAP1, EIF5A, ZNF732, SDK1, ADCY5, DENND4A, ADCYAP1R1, ATP6V1D, OLFML1, PSD2, UPF2,
ATP11A, PHIP, SC5D, UBE2Q1, ETV6, PKN3, UGP2, LRPAP1, DUSP8, CAPRIN2, CTBP2, MRM3, MYRIP, PSMD6, CPQ, CNOT2, TMEM158, NLRX1, RGS17, DUSP18, AKAP6, UQCRC1, TRIM47, ATG4A, VPS29,
SALL3, DTX3L, MAPK8IP3, CBLN4, RND1, CNTNAP4, ADAM12, CTDSPL, DUS2, TYRO3, NFATC2, PHETA1, NEDD9, TGFB2, SLA, HEATR5A, TMEM161A, OS9, ZNF26, NOP2, ACBD7, RBM17, KBTBD2, PCGF3, SNX10,
CACNA1C, LGR4, RAP2B, CCDC7, SBDS, RAB1B, DNAJA4, STAC, DEPTOR, MDM4, PRELID1, CPSF3, VAC14, RPL36A-HNRNPH2, PI15, C1QTNF2, ZMYM6, AMIGO2, RNF11, ZNF562, COBLL1, RAE1, SMAD4, COG7, DACT1,
ZDHHC18, HASPIN, RABEP1, ZNF780A, RGS19, ZNF805, ZNF341, SLC49A4, GBA2, SLC5A6, PDHB, USP9Y, SEC31A, ZNF518B, MMUT, ZBED8, SRGAP2, CDH13, PTPRZ1, TM9SF4, TCEAL4, MRRF, CAMK2B, KCNJ3, RUFY3,
RPS8, NEK6, FER, ZSCAN29, ETNK1, CCDC85C, NDUFA9, DPY19L1, ENSG00000259522, FANCF, ZNF629, ZNF721, DPYD, THSD7A, PRNP, GJD2, CAND2, CHGA, HERC4, MRPL2, ENSG00000272410, DNAJC21, HIP1R, VPS26A, SRSF12,
RPL8, ORC4, PRDM8, ZMYND11, FGB, TTC39B, UNC13C, NOVA2, DENND3, MTARC2, RNF139, RUSC2, CXXC5, EDNRA, MBIP, NKX6-2, CYBB, PTGS1, CABIN1, PCDHGB4, VPS8, TMF1, SLC43A3, PIM1, TRDMT1,
TMED4, PGAP1, C1orf216, LTN1, NPAS3, NIPAL4, FOXG1, WARS2, EPB41L4B, TMEM64, ZNF84, NCALD, ANGPTL2, PPT2, SYNPR, CPA2, S1PR3, LRIG2, MPHOSPH8, PLEKHF2, KIAA1217, ZC3HAV1, SREBF2, FGD4, SRPK2,
APBA1, ANAPC16, SAAL1, SACK1H, SIDT2, SYN3, OSBPL3, ADSS2, GUCY1B1, ENSG00000288053, TRMT61B, MICU2, SERPINI1, PIGU, TBL1X, ENSG00000285130, UBE2A, HEXA, CFAP95, ENSG00000264058, FAM13C, PTPRO, FRMPD1, AARS2, ACADSB,
DNAH7, SPCS2, PAX5, PNMA8A, NUDT1, ADPRS, TROAP, SGCB, DIP2B, RHEB, RPS6KA5, TOMM40, PCDHA7, PAIP1, RAPGEF1, CD2AP, EXOSC10, PATJ, ZNF667, ABCA2, HIBCH, TFAM, THBD, ODR4, RAB2A,
DDR1, DRP2, POLR2G, CCSER2, TTC21A, DDHD2, UBXN4, CYB5R1, RASA3, RAB11B, ACP2, ZNF557, MOAP1, FOXP2, STARD13, PPFIBP1, STAG1, TAX1BP1, SAP130, TGDS, ZBTB10, PLXND1, TTI1, CAMK1D, EIF2B1,
TBC1D10B, SIN3A, FZD7, BAG5, ZMYND19, TM9SF2, KMT5C, SEPHS2, NMNAT1, XRCC6, SYT4, KLC2, SLC25A42, ZNF727, FSIP2, AKAP9, CYBRD1, WDR97, PSMD2, EXD2, SEC11A, FRRS1L, TOMM34, ATF2, PRKD3,
RUNX1T1, NDC1, WDR83, COQ7, TSPAN4, SMARCAD1, NHLRC3, RANBP1, OTOGL, CSNK2A1, TMEM108, POGK, RBM47, PTBP2, ZSCAN30, LMX1B, TOP3A, FIZ1, MALRD1, IARS2, MED10, AKAP10, SPTLC2, PACSIN3, BTBD3,
MYO1A, FPGT-TNNI3K, SEC22B, HMCN1, SLC16A7, DNPH1, PLEKHM3, GBF1, SNX14, TDRD1, UTP18, CABP1, MAPK3, TMEM74B, DIRAS1, ATP7B, ZNF676, FAM114A2, PDAP1, EPM2AIP1, ATMIN, KIF3A, R3HCC1L, MARF1, SLC35D2,
NDUFS1, ZNF594, KCND3, STAU1, ANKDD1A, CERT1, TRIM36, NDUFB5, RPS14, RPH3A, C1GALT1C1, SERPINE2, ENSG00000249209, ZNF148, EIF1B, SERP2, DMRT3, ASB1, ACAA2, UBAC2, EPHA4, CMTM8, UBR7, AMD1, G3BP2,
LPAR1, LUZP1, MFSD2B, ZNF880, LRP1B, ATAD2, TAOK3, AGPAT3, MOB1A, MORC3, SZT2, RLIG1, PAWR, LTBP1, MRM2, CBLN2, PCDHGB1, PURA, TEX10, CMIP, NFE2L3, ATG4B, ENSG00000291302, ZXDB, GLCCI1,
A2M, SLC30A9, DENR, SART3, VWA1, GRSF1, CLCN3, XPNPEP3, ACTR3, ELAVL3, ARSB, EDC3, CHN1, ZNF99, MED15, GORAB, ENSG00000291315, RAB39B, LDB3, TENM2, ARFGAP3, ULK4, LRRC28, ITGA6, TWIST1,
TBC1D15, HMGXB4, PTPN9, LAMP2, RRBP1, ANP32E, NRBP1, CBLL1, RNF20, G3BP1, UBR1, PPP1R12B, RTRAF, PRRX1, TCERG1, CDC5L, ZNF740, SLC66A3, WASHC2C, ADGRG6, SERTM1, UQCC1, TRNAU1AP, KCNK3, WDR47,
MXRA7, SAMD4A, C1QB, ZC2HC1A, SLC4A10, NFYA, PGM2L1, ADO, MS4A7, OTUD5, ZSWIM8, EPOR, KCTD3, NEXMIF, KDM4C, PCDHGA2, ENSG00000267318, CYP2R1, ZNF322, STX16, ZC3H8, CADPS2, FOLR1, DENND2C, CBX3,
COL16A1, MINK1, FMNL3, KLHL24, NPTX2, MYH7, ENSG00000289685, SRD5A1, CRELD1, RALGAPA2, GPR75, MGAT4A, USP40, MYO6, TRANK1, PCDH17, LIMS2, KCNMB4, NFIL3, ERBIN, PDE10A, H3C2, GRIN2B, WDR5, PCDHAC2,
TC2N, FBXO46, ZNF829, UBE2H, MRPL4, DNM1, CLDN7, RDX, FAM120B, RTN4IP1, RBM14-RBM4, GORASP2, ZNF384, GNAO1, ENSG00000284461, NUP107, UBXN6, DKK3, RFC4, MIEN1, UXT, PTPRD, NSUN6, ENSG00000283189, CMTM4
